ascending aorta morphogenesis (GO:0035910)
Mus musculus, miEAA, GO Annotations indirect mature

microRNAs (26):
- mmu-miR-29b-1-5p
- mmu-miR-335-3p
- mmu-miR-1192
- mmu-miR-132-3p
- mmu-miR-146a-5p
- mmu-miR-31-5p
- mmu-miR-495-3p
- mmu-miR-141-3p
- mmu-miR-7b-5p
- mmu-miR-466k
- mmu-miR-466i-5p
- mmu-miR-34b-5p
- mmu-miR-23a-3p
- mmu-miR-200a-3p
- mmu-miR-466d-5p
- mmu-miR-9-5p
- mmu-miR-199a-5p
- mmu-miR-145a-5p
- mmu-miR-1a-3p
- mmu-miR-2136
- mmu-miR-466l-5p
- mmu-miR-23b-3p
- mmu-miR-362-5p
- mmu-miR-122-5p
- mmu-miR-30e-5p
- mmu-miR-340-5p
